Phenotype: ribosomal small subunit biogenesis
Species: Danio rerio
Database: ZFIN single-gene phenotypes, by affected structure or process
Description: A cellular process that results in the biosynthesis of constituent macromolecules, assembly, and arrangement of constituent parts of a small ribosomal subunit; includes transport to the sites of protein synthesis.
Identifier: GO:0042274
Synonyms: ribosomal small subunit biogenesis and assembly
Parent terms: is a ribonucleoprotein complex biogenesis; part of ribosome biogenesis
Child terms with annotated genes: ribosomal small subunit assembly (2); maturation of SSU-rRNA (2)
Aspect: biological process

Genes whose perturbation gives this phenotype (1):
- nom1 (nucleolar protein with MIF4G domain 1): (decreased occurrence) nom1<zf591/zf591> ZDB-PUB-140627-4

Further genes annotated to more specific terms (4):
dkc1, nop10, pwp2h, utp25
